Organism: Mus musculus
Source: miEAA, miRBase Seed family mature

microRNAs (2):
- mmu-miR-365-1-5p
- mmu-miR-365-2-5p

microRNA set: GGGACUU
